GO term: phosphatidylethanolamine flippase activity
Species: Bos taurus
Database: Gene Ontology annotations
Description: Catalysis of the movement of phosphatidylethanolamine from the exoplasmic to the cytosolic leaflet of a membrane, using energy from the hydrolysis of ATP.
Identifier: GO:0090555
Synonyms: phosphatidylethanolamine flippase activity (exoplasmic to cytosolic leaflet)
Parent terms: is a glycerophospholipid flippase activity
Aspect: molecular function
Evidence codes: IDA direct assay; IEA electronic annotation

Genes annotated directly (4):
- ABCA4 (ATP binding cassette subfamily A member 4): enables, IEA
- ATP11A (ATPase phospholipid transporting 11A): enables, IEA
- ATP8A2 (ATPase, aminophospholipid transporter, class I, type 8A, member 2): enables, IDA PMID:24706822
- LOC516849 (phospholipid-transporting ATPase FetA): enables, IEA
